Organism: Homo sapiens
Source: Harmonizome dataset GWASdb SNP-Phenotype Associations
Set type: phenotype
Association: gene-phenotype associations by manual GWAS curation
Measurement: genetic association by data aggregation from genome-wide association and other genetic association studies

Genes (265):
TRIM26, ITIH3, MIR137HG, CNNM2, ANK3, SYNE1, CACNA1C, POLR1H, MOBP, GPC6, NT5C2, AS3MT, TENM4, CSMD1, CACNB2, AK8, ITGA11, ITGAE, ASTN2, MUCL3, TCF4, CFAP221, CSMD2, RERE, PALS2,
BRD2, PRKG1, MIR99AHG, EMP2, ATP2C2, PIWIL4, CEP112, CPLX2, GRM5, MAN2A2, FERMT3, NUCB1, FLNC, BMPR1B, KIF6, PPP2R2B, PALB2, MAP1B, TLL2, KIF21B, ANKS1B, DNM1, ADAMTS2, PTCD3, SLCO3A1,
GPR139, NCKAP5, ZNF423, CHMP7, TRPT1, MMP24, STIP1, IL16, LRRC7, NAV2, UNC5B, PAWR, UGT1A10, CFAP43, DNMT3B, MAPRE1, SEMA3A, NHEG1, PTPN14, GRIK1, KIRREL3, PARD3B, SNORC, KMT2A, NT5DC3,
CREB5, MRM2, MAD1L1, ZMIZ1, ARSB, EFCAB8, GLT8D1, SUPT3H, MARK2, ST6GAL1, KCNIP4, FGF14, TCERG1L, ATP8B1, NTRK3, FOXP1, TRIO, GRIN2A, BCL11A, PKD1L2, SULF2, PKD1L3, MYRFL, CDH13, PRPF3,
NEURL1, CLEC17A, RASGRF2, MYT1L, ZNF544, ZNF804A, CRYGC, ELOVL6, LOC100652824, NOS1, FHIT, HDAC4, NMRAL2P, REEP5, MAGI2, ATXN2, SH2B3, CELF2, RGL1, NAPRT, RBFOX1, PPM1H, TNFSF14, ITPR2, HK1,
SH3BP5, NXPH1, SRGAP1, NYAP2, PHF2P1, AGBL1, PLXNA2, PLCL1, DOCK10, FURIN, PRKAG2, ZNF75A, ATXN1, DOCK9, PTPRJ, DHCR7, ERICH3, PTPRG, YAE1, IL20RA, TLL1, WIPI1, GRID2, LOC100132891, NADSYN1,
DCLK1, ELOC, AAA1, PRUNE2, SPOCK3, PEX5L, GALNT13, SLIT1, CAMK1D, GPX6, ATP11A, XPO1, MYBPC1, NRXN1, TRIOBP, MAP2K3, XKR3, MED27, ALDH1L1-AS2, KANK2, HKDC1, ACSL1, LOC63930, ITGA1, ADCYAP1R1,
ZNF385B, GRM7, NPAS3, PUM2, HDGFL3, THSD7B, STX8, CNTNAP5, NSD1, ADAMTSL1, DNAJC6, CALCR, KCNIP1, RORA, CCSER1, LHFPL6, LENG8, RYR3, NTM, TAF2, RUFY4, CNTN5, FLRT2, CDCP1, XKR4,
SAMD3, KCTD1, SLC6A1, IQGAP2, ACADM, UVRAG, TNR, RASSF2, PIP4K2B, MYO5B, TMEM132B, NUAK1, STC2, HNF1B, SLC38A1, NUMB, SIRPB1, GPC5, SLC24A3, DSCC1, ADCK1, LRP1B, TP53BP1, GNB1L, ADCY10,
NXN, PIK3R1, AKAP6, KRT71, CRTAC1, ADAMTS1, IRAK2, ZNF516, COX7B2, NCAM2, CADPS2, CPLX4, ZNF385D, SLC67A2, CHRNA7, DDX27, CPA1, MAP1A, ZFAT, E2F3, KSR2, CPA5, MAST3, EMP3, SEL1L3,
MAP3K5, ADAMTS16, CHST4, ST8SIA1, CLECL1, URB2, CASC15, POU6F2, SLC35H1, LOC100506023, SARDH, GRIK4, PPP1R1C, GFI1B, DENND3

Set: short attention span
Reduced attention span characterized by distractibility and impulsivity but not necessarily satisfying the diagnostic criteria for attention deficit hyperactivity disorder. (Human Phenotype Ontology, HP_0000736)
Link: http://jjwanglab.org/gwasdb/gwasdb2/gwasdb2/go_trait/HP:0000736
